# narrow chest

Organism: Homo sapiens
Source: Harmonizome dataset HPO Gene-Disease Associations
Set type: phenotype
Association: gene-phenotype associations by mapping disease genes to disease phenotypes
Measurement: association by data aggregation

Reduced width of the chest from side to side, associated with a reduced distance from the sternal notch to the tip of the shoulder. (Human Phenotype Ontology, HP_0000774)

Genes (73):
CRTAP, IFT43, COL11A2, ACTG2, B3GAT3, SOX9, TRIP11, TRPV4, CTSK, CLCN7, HSPG2, WDR35, EVC, NAA10, FLNA, CCBE1, SLC9A6, COL2A1, INPPL1, FGFR2, DYNC2H1, COL11A1, RMRP, CANT1, SKI,
WDR19, AGRN, SNX10, ORC6, DYNC2I2, SERPINH1, ASXL1, PCNT, UPF3B, XYLT1, DLG3, CASR, IHH, GPX4, FAT4, SEC23A, SBDS, DYNC2I1, SLC35D1, UBA1, ATP7A, FGFR3, NEK1, LMNA, LBR,
IFT172, IFT80, ZC4H2, KCNJ8, KLHL41, RUNX2, FLNB, TMCO1, RPS19, TTC21B, ZBTB20, TCIRG1, FBN1, IFT140, TNFSF11, DCHS1, IFT122, B4GALT7, SLC26A2, PTH1R, ABCC9, HHAT, EVC2

Link: http://compbio.charite.de/hpoweb/showterm?id=HP:0000774
